negative regulation of Wnt signaling pathway involved in dorsal/ventral axis specification (GO:2000054)
Mus musculus, miEAA, GO Annotations indirect mature

microRNAs (12):
- mmu-miR-124-3p
- mmu-miR-181a-5p
- mmu-miR-3076-5p
- mmu-miR-335-3p
- mmu-miR-466d-5p
- mmu-miR-466i-5p
- mmu-miR-466k
- mmu-miR-466l-5p
- mmu-miR-493-3p
- mmu-miR-669b-5p
- mmu-miR-7b-5p
- mmu-miR-9-5p
